Melancholia
Homo sapiens, DisGeNET, all sources

UMLS: C0025193
Class: Mental or Behavioral Dysfunction

Score 0.3 or more (41):
SLC6A4, BDNF, CRH, NR3C1, POMC, ADORA2A, ALB, CNR2, CSF3, DRD5, ACSL4, FGF2, FGFR1, FTH1, FTL, GLO1, GNB1, GSK3A, GSK3B, HTR7, IFNA2, IL6, KCNK2, MIF, MTHFR,
NOS1, NPY, NPY1R, PON1, RELN, PTGS2, S100A10, SELP, SNAP25, SOD1, TG, CADM1, DISC1, GHRL, DIXDC1, TPH2

Score below 0.1, mostly text-mined (10):
ECT AVPR1B CRHR1 CRP HTR1A IL1A IL1B PGC SLC6A2 TRH
